GO term: guanine deaminase activity
Species: Schizosaccharomyces pombe
Database: Gene Ontology annotations
Description: Catalysis of the reaction: guanine + H2O + H+ = xanthine + NH4+.
Identifier: GO:0008892
Parent terms: is a hydrolase activity, acting on carbon-nitrogen (but not peptide) bonds, in cyclic amidines; is a deaminase activity
Aspect: molecular function
Evidence codes: IBA biological aspect of ancestor; IEA electronic annotation

Genes annotated directly (1):
- gud1 (guanine deaminase): enables, IEA; IBA
